GO term: acylglycerol homeostasis
Species: Xenopus tropicalis
Database: Gene Ontology annotations
Description: Any process involved in the maintenance of an internal steady state of acylglycerol within an organism or cell.
Identifier: GO:0055090
Synonyms: glyceride homeostasis
Parent terms: is a lipid homeostasis
Child terms with annotated genes: triglyceride homeostasis (7)
Aspect: biological process
Evidence codes: IBA biological aspect of ancestor

Genes annotated directly: involved in, IBA (4):
- apoa1 (apolipoprotein A-I)
- apoa5 (apolipoprotein A5)
- apoe (apolipoprotein E)
- apoa4 (apolipoprotein A4)

Further genes annotated to more specific terms (7):
pla2g12b, ldah, angptl4, nr1h4, cetp, angptl3, angptl8
